Organism: Homo sapiens
Source: Enrichr library Rare Diseases AutoRIF Gene Lists
Set type: genes associated with a disease
Resource: https://amp.pharm.mssm.edu/geneshot/

Genes (181):
DAP, TAP2, TWNK, DMD, AFG3L2, LARS1, SPG7, DTNB, RRM2B, UCN, BCL2L1, CRPPA, REN, VIT, PDCD5, BOLL, COIL, HAL, CYP7B1, BAX, SLC25A4, C7, GCK, TOP3A, OPA3,
UBC, PAPPA, FAS, HTT, GCG, TFAM, CAPN3, CKMT2, MAG, TOP2A, VMA21, GAN, RHO, MOS, RXYLT1, PPARGC1A, AGA, CBLIF, KCNJ10, HOXB1, DMPK, SLC19A3, LRRK2, NPHP1, L1CAM,
HBA1, POLG2, LAMA1, TNF, TCAP, TYMP, TERT, PINK1, SYT2, TUBB3, POLE, APCS, SRC, FOXC2, TYR, LARGE2, HMOX1, MPV17, TK2, MAL, MAK, POMT1, CA2, NOS3, ABO,
NDUFV1, MAOB, PAM, SUCLA2, OLIG2, SV2A, KCNQ1, NDUFA1, POLG, ERG, ATXN7, POLK, PRAME, FH, ACADVL, APOE, CD68, MVP, CASP3, AHI1, FOXL2, APBB1, DOK7, POMGNT1, ABAT,
APP, PTGS2, SLC25A28, OPA1, PALM, KIN, NES, DGUOK, CHRNE, MTM1, NDUFS2, GAL, SMCHD1, FKRP, ARC, POMT2, TPM3, SRI, PAX7, RNASEH1, MUSK, PLEC, WRN, ROBO3, PRKN,
TRH, NODAL, CASQ1, RMI2, LMNA, SCN4A, PHOX2A, MT-ATP8, DAG1, HP, FKTN, TG, ABR, FGF21, SSPN, FLI1, SIRT1, RMI1, MT-ATP6, TFF2, SPAST, LOX, MARCO, LAMA5, MFN2,
POMC, COLQ, CHAT, LAMA2, GDAP1, FBP1, GJB1, RAPSN, SLA, KY, PTH, BLM, PGC, NRF1, RPE, PABPN1, NUCLEOLIN, COL4A1, KIF21A, HOXA1, CIT, MYC, APBB2, CNP, STAR,
GNE, PTN, MT-ND5, TLR2, ECD, LDB3

Gene set: Ocular Muscular Dystrophy
